Gene set: azathioprine
Species: Homo sapiens
Database: Harmonizome dataset GeneRIF Biological Term Annotations
Description: A thiopurine that is 6-mercaptopurine in which the mercapto hydrogen is replaced by a 1-methyl-4-nitroimidazol-5-yl group. It is a prodrug for mercaptopurine and is used as an immunosuppressant, prescribed for the treatment of inflammatory conditions and after organ transplantation and also for treatment of Crohn's didease and MS. (Chemical Entities of Biological Interest Ontology, CHEBI_2948)
Set type: biological term
Association: gene-biological term associations from literature-supported statements describing functions of genes
Measurement: association by literature curation

Genes (9):
AOX1, GSTA2, IMPDH1, ITPA, MSH2, PTCH1, RAC1, TPMT, XDH
